Gene list: ATP-dependent diacylglycerol kinase activity
Species: Homo sapiens
Database: Harmonizome dataset GO Molecular Function Annotations 2025
Link: http://amigo.geneontology.org/amigo/term/GO:0004143
Set type: molecular function
Association: gene-molecular function associations from curated gene annotations
Measurement: association by literature curation

Genes (11):
DGKA, DGKZ, DGKH, DGKI, DGKB, DGKQ, AGK, DGKE, DGKK, DGKG, DGKD
